Therapeutic Target Database, clinical trial target

Drugs by highest clinical status
Phase 1: NBF-006

Function: Conjugation of reduced glutathione to a wide number of exogenous and endogenous hydrophobic electrophiles. Involved in the formation of glutathione conjugates of both prostaglandin A2 (PGA2) and prostaglandin J2 (PGJ2). Participates in the formation of novel hepoxilin regioisomers. Regulates negatively CDK5 activity via p25/p35 translocation to prevent neurodegeneration.
EC number: EC 2.5.1.18
Class: mRNA target
Synonyms: GST class-pi; GSTP1-1
Gene: GSTP1
Target: GSTP1 messenger RNA (GSTP1 mRNA)
